RABL2B
Homo sapiens, miEAA, NPInter mature

microRNAs (8):
- hsa-miR-125b-2-3p
- hsa-miR-198
- hsa-miR-3179
- hsa-miR-449b-3p
- hsa-miR-532-3p
- hsa-miR-606
- hsa-miR-624-3p
- hsa-miR-650
